proton-dependent oligopeptide secondary active transmembrane transporter activity
Homo sapiens, Gene Ontology annotations

Enables the transfer of a oligopeptide from one side of a membrane to the other, up its concentration gradient. The transporter binds the solute and undergoes a series of conformational changes. Transport works equally well in either direction and is driven by proton movement.

Identifier: GO:0005427
Synonyms: proton-dependent oligopeptide transporter activity
Parent terms: is a secondary active transmembrane transporter activity
Aspect: molecular function
Evidence codes: IEA electronic annotation; ISS sequence or structural similarity

Genes annotated directly (2):
- CDH17 (cadherin 17): enables, ISS; IEA
- SLC15A1 (solute carrier family 15 member 1): enables, IEA
